Organism: Homo sapiens
Source: Enrichr library UK Biobank GWAS v1
Set type: genes mapped to variants associated with a trait
Resource: https://www.ukbiobank.ac.uk/tag/gwas/

Genes (19):
- ANXA11 (annexin A11)
- ATF6B (activating transcription factor 6 beta)
- BTN3A3 (butyrophilin subfamily 3 member A3)
- CARMIL1 (capping protein regulator and myosin 1 linker 1)
- DDR1 (discoidin domain receptor tyrosine kinase 1)
- DTWD2 (DTW motif tRNA-uridine aminocarboxypropyltransferase 2)
- H2BC11 (H2B clustered histone 11)
- H2BC13 (H2B clustered histone 13)
- H4C11 (H4 clustered histone 11)
- HLA-B (major histocompatibility complex, class I, B)
- MICB (MHC class I polypeptide-related sequence B)
- OR2J1 (olfactory receptor family 2 subfamily J member 1)
- POM121L2 (POM121 transmembrane nucleoporin like 2)
- SCAND3 (SCAN domain containing 3)
- TNXB (tenascin XB)
- TRIM27 (tripartite motif containing 27)
- TRIM40 (tripartite motif containing 40)
- UBD (ubiquitin like modifier D)
- ZSCAN31 (zinc finger and SCAN domain containing 31)

Gene set: Self-reported sarcoidosis 20002 1371
